# Heimler syndrome 2

Organism: Saccharomyces cerevisiae S288C
Source: Alliance of Genome Resources disease annotations
Evidence codes: IEA electronic annotation

A peroxisomal biogenesis disorder that is characterized by sensorineural hearing loss, generalised enamel hypoplasia of the permanent dentition with normal primary dentition, and nail defects and has material basis in compound heterozygous mutation in the PEX6 gene on chromosome 6p21.

Associated genes (1):
- PEX6 (AAA family ATPase peroxin 6): implicated via orthology, IEA based on PEX6 (Hsa)

Identifier: DOID:0080624
Synonyms: HMLR2; PBD4C; peroxisomal biogenesis disorder 4C; peroxisome biogenesis disorder 4C
Parent terms: is a autosomal recessive disease; is a peroxisomal biogenesis disorder
